# pharyngeal morphology variant WBPhenotype:0000709

Organism: Caenorhabditis elegans
Source: WormEnrichr library Phenotypes WormBase 2018
Set type: genes associated with a phenotype

Genes (32):
let-653, let-418, homt-1, tam-1, tbx-2, dss-1, sptf-3, ire-1, lin-35, hda-1, pek-1, apy-1, tni-1, lin-36, pdi-6, cut-3, pha-3, pha-1, sma-2, nid-1, lin-37, sma-1, tni-3, C08F8.10, unc-27,
eya-1, efl-1, abu-14, ubc-18, lin-53, sma-3, nhr-67
